Gene set: PRIMARY CILIARY DYSKINESIA
Species: Homo sapiens
Database: Enrichr library ClinVar 2025
Set type: genes associated with a disease
Resource: https://www.ncbi.nlm.nih.gov/clinvar/

Genes (52):
BACH2, CCDC39, CCDC40, CCNO, CDCA7L, CFAP298, CFAP300, CPLX1, DNAAF1, DNAAF11, DNAAF19, DNAAF2, DNAAF3, DNAAF4, DNAAF5, DNAH1, DNAH11, DNAH5, DNAH8, DNAH9, DNAI1, DNAI2, DNAJB13, DNAL1, DRC1,
DRC2, DRC4, GAA, GAS2L2, GCDH, GFAP, HYDIN, KIAA0586, MCIDAS, MOGAT2, NME8, ODAD1, ODAD2, ODAD3, ODAD4, OFD1, PRKCSH, RAG1, RPGR, RSPH1, RSPH3, RSPH4A, RSPH9, SPAG1, TNNI3,
VPS13B, ZMYND10
